developmental and epileptic encephalopathy 37
Rattus norvegicus, Alliance of Genome Resources disease annotations

A developmental and epileptic encephalopathy characterized by onset of intractable seizures or abnormal movement in the first years of life and developmental delay or regression after seizure onset that has material basis in homozygous or compound heterozygous mutation in the FRRS1L gene (604574) on chromosome 9q31.

Identifier: DOID:0080435
Synonyms: DEE37; early infantile epileptic encephalopathy 37; EIEE37
Parent terms: is a early infantile epileptic encephalopathy; is a autosomal recessive disease; is a developmental and epileptic encephalopathy
Evidence codes: IEA electronic annotation

Associated genes (1):
- Frrs1l (ferric-chelate reductase 1-like): implicated via orthology, IEA based on FRRS1L (Hsa), Frrs1l (Mmu)
